Gene set: PMC10243915-uxad037 Suppl Supplementary Table S1B-Table s3b.pdf-146-ZNF225 ZNF225
Species: Homo sapiens
Database: Enrichr library Rummagene transcription factors
Study: PMC10243915
Set type: gene sets mined from supplementary tables of open-access papers
Resource: https://rummagene.com/

Genes (33):
ADAMTS10, ATP2A1, CAMSAP2, CLDN5, CNTN2, DFFB, FAM13B, FAM241B, FOSL2, GTF2H3, GTF3C6, HSPB1, KCND3, KRT81, KRTAP4-11, LHX3, LIG3, MTIF3, MYLK3, NIBAN2, PCYT1A, PEAK1, PGAP3, PIGP, PIGW,
PLK4, PPP1R12C, RFX5, SCAMP5, SHMT1, SNTB1, STK33, TRAPPC14
